hsa-miR-1302
Homo sapiens, Harmonizome dataset TargetScan Predicted Nonconserved microRNA Targets

Link: http://www.targetscan.org/cgi-bin/targetscan/vert_70/targetscan.cgi?mirg=hsa-miR-1302
Set type: microRNA
Association: target gene-microRNA associations predicted using nonconserved miRNA seed sequences
Measurement: association by computational motif search

Genes (321):
SULF2, IDI2, LIAS, ACMSD, ZRANB2, ETNK1, RNF128, KITLG, CEP20, YWHAZ, RIMS1, MCM8, FNBP1L, TIPRL, SKP1, DISC1, SLC38A2, SHPRH, GCSAM, CSGALNACT2, ITGAE, PECR, TRIP13, SLITRK6, LZIC,
S100A10, ATM, CFAP65, TMPRSS11A, GDAP2, OBSL1, SERINC5, BTLA, PER1, EIF4EBP2, TOR1AIP1, MINDY3, CAVIN3, ELOC, GPATCH4, USO1, SMAD9, DDX31, PSMA1, DNAJC22, TADA3, ENSA, FKBP9, PAIP1, TUBGCP3,
KRT222, RBP1, ZNF737, TCEA1, KRTAP4-6, INPP5J, TMEM143, TENT5C, GSTCD, NDUFC2, SIGLEC10, CPNE8, NRF1, PCK2, SOX17, BCO2, FAT3, BNIP5, GCNT2, NEXMIF, ETFDH, GBP1, RNF180, PIP4K2A, MEPCE,
FCMR, ALDH5A1, NCALD, TCIM, ITGB5, ITIH5, CBX5, KDELR3, KLK13, PPM1D, CACNB4, SOX13, ZNF585B, ERLIN2, MRTO4, TRIM48, ARID5B, SLC43A3, MYO1A, IL1RN, FRMPD2, MBD1, E2F6, SOCS2, FUNDC2,
HDAC3, NPHS2, OLR1, FAT1, HILPDA, HHLA1, KRABD3, GFPT2, ZNF578, RHPN2, PLEKHA7, CYP11A1, AP1G2, ARHGEF26, FCGR3A, FCGR3B, CNOT1, SYT10, MAP2K6, PTK2B, TMEM237, SLC30A9, STMN1, NME4, LRRC10,
FKBP7, KBTBD13, TM6SF1, C11orf58, IQCJ, GATD3, TOLLIP, ERGIC1, SLC36A4, UMPS, VWA8, TAF4B, SDK1, LUZP2, FAM177A1, RTL4, NHERF4, CREG1, KCNC4, B3GALT5, OSM, FBXW8, ATAD1, NUDT16L1, FAM20B,
HOXD3, RNF4, SPATA31D4, GRM6, PPP1R17, GPATCH2, TBC1D2B, HOXB5, FAM220A, CEACAM7, CD8A, TMC5, VPS13C, SNX10, TRIM55, TNS1, CCDC69, GATB, LRRFIP1, ADAM10, GID4, HRNR, SEPTIN3, TAC3, STARD7,
FGF2, ALKBH8, GOLGA6B, NEDD1, ATG16L1, UNKL, ADHFE1, C1D, BRAP, LIG4, ARHGAP23, TGIF2, MICAL3, SLC17A8, MYH9, RUFY3, KLRK1, LY75, VCF1, AMFR, AP3M1, RGS18, C11orf91, IQGAP2, EEPD1,
ZFAND4, NAA30, SPRTN, KIF1B, CAMSAP1, CLEC16A, DDX52, PRUNE2, KLRC4-KLRK1, ADD3, CASKIN2, XKR7, FCRLA, PPARD, CTU1, ZNF26, MKRN2, PDE11A, ASB8, GCK, CD164, STK17A, NCBP3, METTL21A, C22orf23,
XCL1, CDCP2, DDB2, SPIDR, OGG1, GOLGA6A, TKT, TMTC1, ZNF667, PWWP2A, YAF2, MTX3, SH3BP2, MED18, CPXM2, SNAP29, PGM1, BTNL3, PHYKPL, FAS, GABRA5, ADGRG1, ATG4D, GPR37L1, DCP2,
CABLES2, GNL1, MAP3K12, ZNF74, PTPRR, CDC16, PITPNA, TUBGCP5, CYP19A1, SLC12A6, AKR1B10, NLGN4X, SMG1, ERLEC1, PRR29, MCRIP2, SRRD, WDR20, SAMD9, MAGEC2, GOLGA6D, OXR1, SLC5A7, CNOT4, MIER3,
ZNF471, PRMT6, KSR2, ZNF236, MKI67, CCPG1, CTSE, BET1, CLEC12A, C10orf53, PUDP, CD207, ZMYM1, MTARC1, CALB1, TMBIM6, ZNF22-AS1, CD1E, TIMP3, ZXDA, CUL4B, DST, ISY1, MFAP4, TRAF5,
DENND4C, SSBP4, DOCK5, CD99L2, ANKRD22, RAPH1, OSBPL7, LUZP4, LRRTM4, NRP2, CILP, ZNF20, EDEM3, LPP, TOPORS, CCDC62, IRF2, ABI1, HGSNAT, PLA2G12A, FERRY3
